# resistance to chemicals: increased (butyric acid)

Organism: Saccharomyces cerevisiae S288C
Source: Saccharomyces Genome Database phenotype annotations

Genes whose perturbation gives this phenotype (1):
- AQR1 (Aqr1p): overexpression, classical genetics PMID:11922628

Parent terms: is a resistance to chemicals: increased
